# molecular condensate scaffold activity

Organism: Homo sapiens
Source: Gene Ontology annotations
Aspect: molecular function
Evidence codes: EXP inferred from experiment; IBA biological aspect of ancestor; IDA direct assay; IEA electronic annotation; IMP mutant phenotype; IPI physical interaction; ISS sequence or structural similarity; TAS traceable author statement

Binding and bringing together two or more macromolecules in contact, permitting those molecules to organize as a molecular condensate.

Genes annotated directly (55):
- ADGRL3 (adhesion G protein-coupled receptor L3): enables, ISS
- ALKBH5 (alkB homolog 5, RNA demethylase): enables, IDA PMID:37474102
- AR (androgen receptor): enables, IDA PMID:33978290; IDA PMID:36229685
- BLNK (B cell linker): enables, IMP (has input SH3KBP1; has input ChEBI:52360; has input ChEBI:74986) PMID:32051419
- BRD3 (bromodomain containing 3): enables, IDA PMID:32895492
- CAPRIN1 (cell cycle associated protein 1): enables, IDA PMID:31439799; IDA PMID:34074792; IDA PMID:36040869
- CARD8 (caspase recruitment domain family member 8): enables, IDA (part of CARD8 inflammasome complex assembly) PMID:33053349; IDA (part of CARD8 inflammasome complex assembly; directly positively regulates cysteine-type endopeptidase activator activity) PMID:33053349
- CCNT1 (cyclin T1): enables, IDA (has input POLR2A; has input CDK9; part of positive regulation of transcription elongation by RNA polymerase II) PMID:29849146; IDA PMID:35393539
- CEP112 (centrosomal protein 112): enables, IDA PMID:39349455
- CGAS (cyclic GMP-AMP synthase): enables, IDA (part of cGAS/STING signaling pathway; directly positively regulates 2',3'-cyclic GMP-AMP synthase activity) PMID:32911482; IDA (part of cGAS/STING signaling pathway) PMID:32911482; IDA (part of cGAS/STING signaling pathway; directly positively regulates 2',3'-cyclic GMP-AMP synthase activity) PMID:32912999; IDA (part of cGAS/STING signaling pathway; occurs in cytosol) PMID:32912999; 6 more
- CIDEC (cell death inducing DFFA like effector c): enables, ISS
- CNP (2',3'-cyclic nucleotide 3' phosphodiesterase): enables, ISS (part of microtubule polymerization; occurs in microtubule); ISS (occurs in actin filament; part of actin filament bundle assembly); IEA
- DAXX (death domain associated protein): enables, EXP PMID:30244836
- DDX4 (DEAD-box helicase 4): enables, EXP PMID:25747659
- EZH1 (enhancer of zeste 1 polycomb repressive complex 2 subunit): enables, IMP PMID:33514705
- FAM81A (family with sequence similarity 81 member A): enables, ISS; IEA
- FMR1 (fragile X messenger ribonucleoprotein 1): enables, IDA PMID:30765518; EXP PMID:31439799; IPI with CAPRIN1 PMID:31439799
- FUS (FUS DNA/RNA binding protein): enables, IDA PMID:26317470; IDA PMID:26455390; IDA PMID:29677513; EXP PMID:38070499; 2 more
- FXR1 (FMR1 autosomal homolog 1): enables, IDA (part of positive regulation of Rho protein signal transduction; part of membraneless organelle assembly; occurs in cytoplasm) PMID:39106863; ISS; IEA; ISS (part of membraneless organelle assembly; occurs in spermatid; occurs in cytoplasm) PMID:35951695; 1 more
- G3BP1 (G3BP stress granule assembly factor 1): enables, IDA (part of cytoplasmic stress granule assembly) PMID:32302570; IDA (part of cytoplasmic stress granule assembly) PMID:32302571; IDA (part of cytoplasmic stress granule assembly) PMID:32302572; IDA (part of cytoplasmic stress granule assembly) PMID:34739333; 2 more
- G3BP2 (G3BP stress granule assembly factor 2): enables, IDA (part of cytoplasmic stress granule assembly) PMID:32302570; IDA (part of cytoplasmic stress granule assembly) PMID:32302571; IDA (part of cytoplasmic stress granule assembly) PMID:32302572; IBA; 1 more
- HNRNPA2B1 (heterogeneous nuclear ribonucleoprotein A2/B1): enables, IDA PMID:29358076
- LAT (linker for activation of T cells): enables, IDA PMID:33080222
- LGALS3 (galectin 3): enables, IDA PMID:28893908; IDA PMID:32144274
- LIAT1 (ligand of ATE1): enables, IBA; ISS (part of membraneless organelle assembly; occurs in nucleolus) PMID:33443146
- MAVS (mitochondrial antiviral signaling protein): enables, IDA PMID:27992402
- MECP2 (methyl-CpG binding protein 2): enables, IMP PMID:32698189
- MKI67 (marker of proliferation Ki-67): enables, IDA PMID:35513709; IDA (happens during mitotic anaphase) PMID:39153474; IBA
- MSI1 (musashi RNA binding protein 1): enables, IEA
- MYOZ1 (myozenin 1): enables, IDA PMID:34049882; IBA
- NCK1 (NCK adaptor protein 1): enables, IDA PMID:26553976
- NEAT1 (nuclear paraspeckle assembly transcript 1): enables, TAS PMID:31048766; IMP PMID:19716791
- NFE2L2 (NFE2 like bZIP transcription factor 2): enables, IDA PMID:32727915
- NLRP1 (NLR family pyrin domain containing 1): enables, IDA (part of NLRP1 inflammasome complex assembly) PMID:33420028; IDA (part of NLRP1 inflammasome complex assembly) PMID:33420033; IDA (part of NLRP1 inflammasome complex assembly; directly positively regulates signaling adaptor activity) PMID:33420033
- NLRP3 (NLR family pyrin domain containing 3): enables, IDA (part of NLRP3 inflammasome complex assembly) PMID:35114687
- NLRP6 (NLR family pyrin domain containing 6): enables, IDA PMID:34678144; IEA
- NUP153 (nucleoporin 153): enables, IDA PMID:21961597; IDA PMID:23238392
- NUP98 (nucleoporin 98 and 96 precursor): enables, IDA PMID:25562883
- PDZD8 (PDZ domain containing 8): enables, IDA PMID:41512824
- PGLYRP2 (peptidoglycan recognition protein 2): enables, IDA PMID:39946201
- PRNP (prion protein (Kanno blood group)): enables, IDA PMID:30401430; IBA; IEA
- RXRG (retinoid X receptor gamma): enables, IDA PMID:31881311
- SHISA5 (shisa family member 5): enables, IDA PMID:37816329; IMP PMID:37816329
- SOS1 (SOS Ras/Rac guanine nucleotide exchange factor 1): enables, IDA (has input LAT; has input GRB2) PMID:27056844
- SPATA18 (spermatogenesis associated 18): enables, IDA (has input TAMM41; has input PGS1; has input PTPMT1; has input CRLS1; has input PLA2G6) PMID:38322995; IBA
- SQSTM1 (sequestosome 1): enables, IDA (part of membraneless organelle assembly) PMID:29343546; IDA (part of membraneless organelle assembly) PMID:29507397; IDA PMID:31857589; IDA PMID:37306101; 2 more
- SURF6 (surfeit 6): enables, IDA (has input NPM1) PMID:30498217; IBA
- SYT1 (synaptotagmin 1): enables, IEA
- TARDBP (TAR DNA binding protein): enables, IDA PMID:27545621; IDA PMID:28988034; IDA PMID:29511089
- TOP1 (DNA topoisomerase I): enables, EXP PMID:38287572; IDA PMID:38287572
- TP53 (tumor protein p53): enables, IDA PMID:31953488; IDA PMID:35618207; IDA PMID:36108750; IDA PMID:36634798; 1 more
- UBQLN2 (ubiquilin 2): enables, IDA PMID:29526694
- WNK1 (WNK lysine deficient protein kinase 1): enables, IDA (part of membraneless organelle assembly; part of cell volume homeostasis) PMID:36318922
- WNK3 (WNK lysine deficient protein kinase 3): enables, IDA (part of membraneless organelle assembly; part of cell volume homeostasis) PMID:36318922
- ZAR1 (zygote arrest 1): enables, ISS; ISS (occurs in primary oocyte; occurs in cytoplasm) PMID:36264786

Genes annotated directly: enables, IBA (5):
- CDCA2 (cell division cycle associated 2)
- EDC3 (enhancer of mRNA decapping 3)
- EDC4 (enhancer of mRNA decapping 4)
- MYOZ2 (myozenin 2)
- MYOZ3 (myozenin 3)

Identifier: GO:0140693
Synonyms: phase separation nucleation activity; phase separation nucleator activity
Parent terms: is a protein-macromolecule adaptor activity
